Regulator (lncRNA or gene): NRON (non-coding repressor of NFAT)
Species: Homo sapiens
Database: LncTarD

Positively regulated targets (2):
- HIF1A (hypoxia inducible factor 1 subunit alpha): Acute myocardial infarction, cell viability(-);apoptosis process(+); PMID 34935702
- NFATC3 (nuclear factor of activated T cells 3): Atrial fibrosis, cell proliferation(-); PMID 30895498

Negatively regulated targets (2):
- NFAT: Cmv infection, senescence(-); PMID 30415066
- snaR: Triple-negative breast cancer, cell proliferation(-); PMID 30996114
